branched-chain alpha-keto acid decarboxylation to branched-chain acyl-CoA
Drosophila melanogaster, Gene Ontology annotations

The chemical reactions and pathways resulting in the formation of a branched-chain acyl-CoA by the oxidative decarboxylation of a branched-chain alpha-keto acid derived from L-leucine, L-isoleucine or L-valine. This pathway comprises a series of three reactions carried out by a multisubunit complex called the 'branched-chain alpha-keto acid dehydrogenase complex', even though branched-chain alpha-keto acid dehydrogenase activity describes only one of those reactions. The combination of the three reactions can be summarized as: 3-methyl-2-oxobutanoate + coenzyme A + NAD+ -> branched-chain acyl-CoA + CO2 + NADH. Specific substrates include 3-methyl-2-oxobutanoate (a transamination product of L-valine), (S)-3-methyl-2-oxopentanoate (a transamination product of L-isoleucine) and 4-methyl-2-oxopentanoate (a transamination product of L-leucine), which generate the products 2-methylpropanoyl-CoA, 2-methylbutanoyl-CoA and 3-methylbutanoyl-CoA, respectively.

Identifier: GO:0120552
Synonyms: branched-chain 2-oxo acid dehydrogenase system; branched-chain alpha-keto acid dehydrogenase system
Parent terms: is a carboxylic acid metabolic process; is a fatty-acyl-CoA metabolic process; part of branched-chain amino acid catabolic process
Aspect: biological process
Evidence codes: IMP mutant phenotype; ISS sequence or structural similarity

Genes annotated directly (4):
- BckdhB (Branched chain keto acid dehydrogenase E1 subunit beta): involved in, ISS
- Dld: involved in, ISS
- Dbct (Dihydrolipoamide branched chain transacylase E2): involved in, IMP PMID:39255192
- BckdhA (Branched chain keto acid dehydrogenase E1 subunit alpha): involved in, ISS
